Organism: Caenorhabditis elegans
Source: WormEnrichr library GO Cellular Component GeneRIF
Set type: genes linked to the term through PubMed papers that mention both

Genes (36):
- agef-1 (SEC7 domain-containing protein)
- arf-5 (ADP-ribosylation factor)
- atg-9 (Autophagy-related protein 9)
- cpl-1 (Cathepsin L-like)
- daf-12 (Nuclear hormone receptor HR3;Nuclear hormone receptor family member daf-12)
- daf-16 (Forkhead box protein O)
- egl-4 (cGMP-dependent protein kinase;cGMP-dependent protein kinase egl-4)
- elt-2 (Transcription factor elt-2)
- haf-4 (ABC-type antigen peptide transporter)
- hlh-30 (Helix-loop-helix protein 30)
- imp-2 (Intramembrane protease 2)
- kin-1 (cAMP-dependent protein kinase catalytic subunit)
- let-23 (Receptor tyrosine-protein kinase let-23;receptor protein-tyrosine kinase)
- lgg-2 (Protein lgg;Protein lgg-2)
- lrk-1 (Leucine-rich repeat serine/threonine-protein kinase 1)
- madd-3 (Protein kinase domain-containing protein;putative dual specificity protein kinase madd-3)
- max-1 (PH domain-containing protein)
- mir-51 (ncRNA)
- mtm-3 (Phosphatidylinositol-3,5-bisphosphate 3-phosphatase MTMR3)
- nhr-49 (NR LBD domain-containing protein;Nuclear hormone receptor family member nhr-49)
- nhx-2 (Na(+)/H(+) exchanger protein 2)
- nuc-1 (Deoxyribonuclease-2)
- pbo-1 (EF-hand domain-containing protein)
- plk-1 (Serine/threonine-protein kinase plk-1)
- rab-10 (Ras-related protein Rab-10)
- sad-1 (Serine/threonine kinase SAD-1)
- sec-10 (Exocyst complex component 5)
- sec-22 (Vesicle-trafficking protein SEC22b)
- sid-5 (Systemic RNA interference defective protein 5)
- skn-1 (BZIP domain-containing protein;Protein skinhead-1)
- syd-2 (Liprin-alpha)
- unc-101 (AP-1 complex subunit mu-1-I;MHD domain-containing protein)
- unc-16 (JNK-interacting protein)
- unc-60 (Actin-depolymerizing factor 2)
- vps-33.1 (Vacuolar protein sorting-associated protein 33A)
- vps-33.2 (Vacuolar protein sorting-associated protein 33B)

Gene set: lysosome (GO:0005764)
